Organism: Homo sapiens
Source: Enrichr library Rummagene signatures
Set type: gene sets mined from supplementary tables of open-access papers
Resource: https://rummagene.com/

Labelled up (351):
HEBP1 DOCK2 EIF2S3 PCMT1 ATAD2 APOBEC3B TBC1D10C C1QA DCP1A FAF1 SUZ12 FYB1 APOL4 PDK1 DMXL2 PTRHD1 THBS2 DHPS AAMP CKS1B TOP1 GRPEL1 ATP6V1A SLBP HPRT1
APOBEC3F GLS PLK1 SAP30BP AURKA NAGK SHCBP1 RRM2 CRLF3 RCN3 GET4 CITED4 DENND6A GLUD1 HSPD1 CRABP1 EPB41L5 NR2C2AP PBK GBP1 HAT1 PFDN5 GPX4 TPK1 IFI30
GLMP KIF11 EEF1D EIF2S3B PPP4R2 CDK2 MCRIP2 ACAP1 MT2A GBP3 TACC3 EIF2S2 PABPC4 SKI SUMF1 SH3BP1 CD38 FGA CDK1 ACAA1 RFC4 SCYL1 SIPA1 ATP6V1C1 APOBEC3D
YWHAZ JUND TXNDC5 ASNS SOD1 ATG2A BIN2 CEBPB NFYA RBBP6 FBXO2 HEPHL1 PTPRD DLST UBE2C RENBP TOP2A ZWINT YY1AP1 SCUBE3 FABP3 IMPA2 CTSA PPIG FAM50A
TOE1 IGLL1 HNRNPH3 SMCHD1 BLVRB HELZ2 ZNF706 ADI1 CHMP5 APOBEC3H GBP5 AOC1 CKS2 RBM33 HMGB3 STAT4 GON4L GLDC SSU72 ZNF217 MDC1 PLEKHO1 CDV3 ASPM CCNA2
DNAJA3 CALU WAPL CMPK2 ITGAL OPLAH YARS1 CENPF MKI67 DAXX GRK6 OTULIN IGLL5 MTHFD2 DBR1 ACP5 GMPS USP15 MTHFD2L ALDH1L2 PAPOLG NUSAP1 ASF1A ATP6V1B2 CPZ
TYMP ABCA7 CDCA3 PTOV1 BOLA2 SDHAF2 PDXP MSH6 KIFC1 CCL5 POLRMT NT5C2 C1QB KDM2A PARP10 GIMAP4 CDKN1B PDCD5 TPD52L2 SASH3 THBS1 CDKAL1 CCT3 YWHAG PA2G4
SAR1A OVOL2 PUS10 BAK1 EIF2S1 WARS1 XPO1 CFL1 EEF1AKMT2 UBE2V2 CAPG KIF2C NUDT1 ATP6V1E1 STIP1 ARFGAP1 GLUD2 ECH1 NPL TPX2 NASP PPIF DOCK8 FCHSD2 NUDT8
PLEK BAG6 TAGLN2 LCP2 SCO2 CASP8AP2 CALR DOT1L BOLA2B NDUFAF3 GNS EIF3E FNBP1 NDUFAF7 PFN1 EIF4H PTMA COTL1 DOK2 MKNK1 OXNAD1 RPE LUC7L2 PPP1R3D NDRG3
EIF1 DHCR24 PCNA MAFG DLGAP5 OGFR IRF4 GPNMB ADA DTL ARHGAP25 CDCA8 PHYH SASS6 VCAM1 GMNN PLD3 DEK PSME1 PRDX1 HMCES NRGN TAOK3 MRTFA VAT1
REXO1 IMPDH2 APOE MZB1 BMP2K CENPT IFI44 NME4 ELOC HJURP NCAPG BTK SLC4A1AP ICAM1 CYRIB GRK2 DCK PYCR2 DEF6 L1CAM ABI3 CCT7 GIMAP6 UBE2T HSPA9
GRSF1 SPIRE1 DHX34 MTCL2 ALDOC APOL1 VBP1 ZGPAT CBS ABHD11 PAFAH1B3 PGP MAP4K1 ITIH2 STAT1 EPS15 TBCC RRAGC NANP MAGI3 EIF2AK2 MT1X ANLN NCKAP1L GINS1
GBP2 ALKBH7 PYCR1 PSPH CCNB2 SSBP1 CCNB1 NT5DC1 IMPDH1 ETS1 OLA1 YWHAB THEMIS2 DNASE2 UBE2M PFDN4 OGA PTPRF CACYBP RPEL1 STAU2 IL16 KLC3 GRB2 NFU1
APOBEC3G TNPO3 TAF11 PIK3AP1 MAPRE1 STUB1 NCOA4 MAN2B1 OTUD6B EIF5 RGS10 ACOT13 RNF10 STARD5 APOL2 ECT2 TPD52 UBE2S INPP5D TUSC2 MIS18A SAR1B ASAP1 APOL3 UCHL1
NDRG1

Set: PMC7981264-NIHMS1666748-supplement-1666748 Supp Data9.xlsx-Terms With Genes Up Grade UCEC-Symbol
Study: PMC7981264
